Relations of Homo sapiens LINC00575 in MSigDB transcription factor motif sets, through Pathway Commons

LINC00575 has its expression controlled by RORA.